# ENCORAFENIB

Organism: Homo sapiens
Source: Probes & Drugs

Targets (35):
- BRAF (B-Raf proto-oncogene, serine/threonine kinase): inhibitor; biochemical pActivity 9.52; cellular pActivity 8.7; drug target
- CCKBR (cholecystokinin B receptor): biochemical pActivity 4.66
- CCND1 (cyclin D1): inhibitor
- CDK4 (cyclin dependent kinase 4): biochemical pActivity 6.95
- CHRM3 (cholinergic receptor muscarinic 3): biochemical pActivity 5.06
- CSNK1A1 (casein kinase 1 alpha 1): biochemical pActivity 5.48
- GABRA1 (gamma-aminobutyric acid type A receptor subunit alpha1): biochemical pActivity 4.64
- GSK3A (glycogen synthase kinase 3 alpha): biochemical pActivity 5.28
- GSK3B (glycogen synthase kinase 3 beta): biochemical pActivity 6.37
- HTR2B (5-hydroxytryptamine receptor 2B): cellular pActivity 4.55
- IRAK1 (interleukin 1 receptor associated kinase 1): biochemical pActivity 6.61
- LIMK1 (LIM domain kinase 1): inhibitor; biochemical pActivity 7.58
- LIMK2 (LIM domain kinase 2): inhibitor; biochemical pActivity 7.02
- MAP2K4 (mitogen-activated protein kinase kinase 4): inhibitor
- MAP3K11 (mitogen-activated protein kinase kinase kinase 11): biochemical pActivity 6.09
- MAP3K20 (mitogen-activated protein kinase kinase kinase 20): biochemical pActivity 6.11
- MAP3K4 (mitogen-activated protein kinase kinase kinase 4): biochemical pActivity 5.84
- MAPK10 (mitogen-activated protein kinase 10): inhibitor
- MAPK14 (mitogen-activated protein kinase 14): cellular pActivity 5.66
- MAPK8 (mitogen-activated protein kinase 8): inhibitor; biochemical pActivity 5.73
- MAPK9 (mitogen-activated protein kinase 9): inhibitor; biochemical pActivity 6.04
- MAPKAPK2 (MAPK activated protein kinase 2): biochemical pActivity 4.83
- NLK (nemo like kinase): biochemical pActivity 6.13
- NR1I2 (nuclear receptor subfamily 1 group I member 2): biochemical pActivity 4.73
- OPRK1 (opioid receptor kappa 1): biochemical pActivity 4.86
- PCYT1A (phosphate cytidylyltransferase 1A, choline): biochemical pActivity 7.39
- PDE3A (phosphodiesterase 3A): biochemical pActivity 4.6
- PDE4D (phosphodiesterase 4D): biochemical pActivity 5.36
- PGRMC1 (progesterone receptor membrane component 1): biochemical pActivity 6.69
- RAF1 (Raf-1 proto-oncogene, serine/threonine kinase): inhibitor
- RIPK2 (receptor interacting serine/threonine kinase 2): biochemical pActivity 6.49
- RIPK3 (receptor interacting serine/threonine kinase 3): biochemical pActivity 6.01
- SLC29A1 (solute carrier family 29 member 1 (Augustine blood group)): biochemical pActivity 4.59
- STK36 (serine/threonine kinase 36): inhibitor
- TAOK3 (TAO kinase 3): biochemical pActivity 5.48
